cilium
Gallus gallus, Gene Ontology annotations

A specialized eukaryotic organelle that consists of a filiform extrusion of the cell surface and of some cytoplasmic parts. Each cilium is largely bounded by an extrusion of the cytoplasmic (plasma) membrane, and contains a regular longitudinal array of microtubules, anchored to a basal body.

Identifier: GO:0005929
Synonyms: eukaryotic flagellum; microtubule-based flagellum
Parent terms: is a membrane-bounded organelle; is a plasma membrane bounded cell projection
Child terms with annotated genes: ciliary pocket (2); motile cilium (140); BBSome (7); ciliary rootlet (4); ciliary transition zone (52); ciliary basal body (154); ciliary membrane (46); ciliary plasm (133); ciliary transition fiber (8); ciliary tip (15); ciliary inversin compartment (2); ciliary base (32); non-motile cilium (122); centriolar subdistal appendage (6)
Aspect: cellular component
Further genes annotated only to more specific terms: 338
Evidence codes: IBA biological aspect of ancestor; IEA electronic annotation; ISS sequence or structural similarity

Genes annotated directly (13):
- GLI2 (GLI family zinc finger 2): located in, ISS; IEA
- PDGFRA (platelet-derived growth factor receptor, alpha polypeptide): located in, IEA; ISS
- TBX3 (T-box transcription factor 3): is active in, IEA
- RAB10 (RAB10, member RAS oncogene family): located in, IEA; ISS
- ATP6V1D (ATPase H+ transporting V1 subunit D): colocalizes with, IEA
- NPY2R (neuropeptide Y receptor Y2): is active in, IBA; IEA | located in, IEA
- A0A8V1ABB1: colocalizes with, IEA | located in, IEA
- NPR2 (natriuretic peptide receptor 2): is active in, IEA
- NPFFR1 (neuropeptide FF receptor 1): is active in, IEA | located in, IEA
- CFAP20 (cilia and flagella associated protein 20): located in, ISS
- CEP41 (centrosomal protein 41): located in, IEA; ISS
- PTTG2 (pituitary tumor-transforming 2): is active in, IEA
- DRD2 (dopamine receptor D2): is active in, IEA | located in, IEA

Genes annotated directly: located in, IEA (154):
GPR83L, TTLL5, CETN4, RPGRIP1L, KIF3A, PKD1, RILPL1, MNS1, CCSAP, IFT88, CLUAP1, PKHD1, GAS8, TBC1D30, LOC100859173, LOC100858995, CFAP57, HYDIN, KLHL4, BBS4, SSTR3, WDR60, DYL2, ADCY3, TMEM237,
SEPTIN2, ODF2L, HTR6, EFCAB1, WDR90, CFAP77, LCA5, MOK, ANO3, TEKT5, DNAH7, RPGR, KIF7, C2orf50, EHD3, TEDC1, CCDC96, TUBD1, NPHP3, NRCAM, RRP7A, SNTN, DNAAF1, ENKUR, LOC107051449,
RAB8B, FFAR4, FLCN, IFT140, A0A8V0Y409, ANXA1, CFAP221, CADPS2, CFAP126, IFT56, TRAF3IP1, CAV1, DLD, KIAA1671, IFT27, TEKT1, EML5, KATNIP, TBC1D32, WDR11, DNAI1, ARL2BPL, LRRC46, MKS1, MYOC,
GALR2, SEPTIN7, PKD2, IFT70A, RAB8A, SEPTIN9, WDR19, GPR19, TCTEX1D2, CCDC39, IFT172, OFD1, GRIN2B, B9D2, RAB34, RILPL2, GPR83, IFT80, A0A8V0ZHM1, CFAP68, AHI1, SUFU, TMEM80, B9D1, SPEF2,
MCHR1, UBXN10, FHDC1, NOTCH2, NME7, WDR34, LRRC6, PTCH1, ADCY5, PCARE, DYL1, IFT122, CIBAR1, TUBB1, MAFIP, PKLR, CETN2, VHL, DCDC2, EVC2, SCNN1A, KIF19, ARL13B, MAK, OCRL,
GLI3, CBL, A0A8V1A166, DNALI1, DZANK1, CFAP263, PKD2L2, ANKMY2, ODF2, FOPNL, KIF27, IFT22, CIMIP1, TEKT3, ENKD1, GLI1, MICALL1, IFT81, CFAP45, CALCR, TUBB3, CFAP36, INPP5E, MACIR, NEK4,
RAB11A, IFT20, TEKT2, LOC100858984

Genes annotated directly: is active in, IBA | located in, IEA (21):
- LZTFL1 (leucine zipper transcription factor like 1)
- TXNDC15 (thioredoxin domain containing 15)
- TMEM138 (transmembrane protein 138)
- SMO (smoothened, frizzled class receptor)
- C1HXORF59 (chromosome 1 open reading frame, human CXORF59)
- FAM179B (family with sequence similarity 179 member B)
- PDZD7 (PDZ domain containing 7)
- CCDC40 (coiled-coil domain containing 40)
- ICK (intestinal cell kinase)
- IFT43 (intraflagellar transport 43)
- IFT74 (intraflagellar transport 74)
- NEK8 (NIMA related kinase 8)
- ALPK1 (alpha kinase 1)
- WHRN (whirlin)
- TUB (tubby bipartite transcription factor)
- IFT57 (intraflagellar transport 57)
- TRPV4 (transient receptor potential cation channel subfamily V member 4)
- HSPB11 (heat shock protein family B (small) member 11)
- CCDC66 (coiled-coil domain containing 66)
- CEP104 (centrosomal protein 104)
- INVS (inversin)

Genes annotated directly: is active in, IBA (19):
- A0A8V0ZUG4
- ANKRD52 (ankyrin repeat domain 52)
- ASB3 (ankyrin repeat and SOCS box containing 3)
- DLEC1 (deleted in lung and esophageal cancer 1)
- DRC3 (dynein regulatory complex subunit 3)
- IFT52 (intraflagellar transport 52)
- INTU (inturned planar cell polarity protein)
- IQCB1 (IQ motif containing B1)
- NME5 (NME/NM23 family member 5)
- PROM1 (prominin 1)
- PROM1L (prominin 2)
- PROM2 (prominin 2)
- RP2 (RP2 activator of ARL3 GTPase)
- RSPH3 (radial spoke 3 homolog)
- TOGARAM2 (TOG array regulator of axonemal microtubules 2)
- TRPV3 (transient receptor potential cation channel subfamily V member 3)
- TULP1 (tubby like protein 1)
- UNC119B (unc-119 lipid binding chaperone B)
- USH1C (USH1 protein network component harmonin)
